PLBD2
Homo sapiens, miEAA, miRTarBase mature

microRNAs (4):
- hsa-miR-3686
- hsa-miR-4437
- hsa-miR-615-3p
- hsa-miR-4284
